Organism: Homo sapiens
Source: Probes & Drugs

Targets (9):
- AKT1 (AKT serine/threonine kinase 1): inhibitor; biochemical pActivity 5.64
- AKT2 (AKT serine/threonine kinase 2): inhibitor; biochemical pActivity 5.65
- ERBB3 (erb-b2 receptor tyrosine kinase 3): binding agent, inhibitor; biochemical pActivity 7.64; cellular pActivity 5.0
- HCK (HCK proto-oncogene, Src family tyrosine kinase): inhibitor; biochemical pActivity 6.1
- MAP2K2 (mitogen-activated protein kinase kinase 2): inhibitor; biochemical pActivity 5.81
- NQO1 (NAD(P)H quinone dehydrogenase 1): inhibitor; biochemical pActivity 5.83
- RET (ret proto-oncogene): inhibitor; biochemical pActivity 6.15
- TP53RK (TP53 regulating kinase): inhibitor; biochemical pActivity 5.79
- YES1 (YES proto-oncogene 1, Src family tyrosine kinase): inhibitor; biochemical pActivity 6.04

Compound: TX-85-1
